Set: BL268 (MCM8)
Species: Homo sapiens
Database: Harmonizome dataset NURSA Protein Complexes
Set type: protein complex
Association: protein-protein complex associations by identification of protein in complex recovered using IP-MS
Measurement: protein complex by immuno-precipitation followed by mass spectrometry

Genes (155):
POLDIP3 ABCF2 DCD FLNA EIF4A1 EIF4A2 KHDRBS1 CKAP5 TOP1 ACTL6A PFKP SF3A1 SHC1 CNOT12 ANLN POLR1B TUBA1C PRPF8 UBE2S CLASP1 HSPB1 SCRIB HDAC1 CLASP2 CCAR2
POLR1E PCBP3 HSP90AB1 LMNA NUP153 DNM2 TUBB6 HSPA1B PRPF19 IQGAP1 MATR3 HSPA6 PCBP1 PRPF31 HNRNPM UBA5 MCM9 DDX5 PARP1 PKM TRIO CPSF3 MXRA5 RPLP2 SMARCA5
HSPA1L NACC1 TUBB7P TANC1 NPM1 PTBP2 EFTUD2 RFC3 DIAPH3 MTA2 TRIP13 RCOR1 RPL7 LONP1 DSP KDM1A PTBP1 DDX39A RAD50 RIF1 GTF2IRD2B POLR1A MAP2K7 KIF2C EEF1A1
SUN5 RBM22 CCT2 RPLP0 ACTG2 MCM8 MEF2D TOP2A MKI67 GAPDH DDX17 SMARCE1 TUBB DDX19A PUF60 RXRG RPLP1 EEF1A2 TUBB2A GAR1 KIF14 RBM25 UBAP2L HSP90AA1 DIDO1
RAB33B TUBB4B SMC3 WTAP HSPD1 HSPA8 PCMT1 SF3B3 MSH6 HNRNPK DDX46 EDC4 GTF2I CHD8 RUVBL1 NUMA1 MTREX NCAPH HSPA2 HLTF TUBA3E VIM SF3B1 HSPA5 NMNAT1
CCT6A MAD1L1 SEPTIN9 PRPH DDX3Y TCP1 MSH2 RACGAP1 SMC2 RPRD2 TOP2B KIF5A SNRNP200 CNOT1 KIFC1 DEK PSMD14 DET1 HNRNPU CCT8 INTS1 DDX42 HCFC1 EFCAB6 TUBA4A
RUVBL2 GCN1 XRCC6 SEPTIN7 SMC1A
